microRNA set: positive regulation of serine-type endopeptidase activity (GO:1900005)
Species: Homo sapiens
Database: miEAA, GO Annotations indirect mature

microRNAs (3):
- hsa-let-7b-5p
- hsa-miR-1-3p
- hsa-miR-183-5p
